PPM1D (Homo sapiens): relations recorded in curated interaction databases

PPM1D interacts with ACTN4 (IntAct/BioGRID) [PMID 28330616]; BEX2 (IntAct/BioGRID) [PMID 25640309]; CASZ1 (IntAct/BioGRID) [PMID 25640309]; CDC5L (IntAct/BioGRID) [PMID 11101529, 20467437]; CDK5RAP3 (BioGRID) [PMID 28027003]; CDKN1A (BioGRID) [PMID 33503543]; CHEK2 (BioGRID) [PMID 16311512, 28027003]; DIRAS3 (IntAct/BioGRID) [PMID 25640309]; DKK3 (IntAct/BioGRID) [PMID 25640309]; EIF3A (IntAct/BioGRID) [PMID 28330616]; EPSTI1 (IntAct/BioGRID) [PMID 25640309]; ERRFI1 (IntAct/BioGRID) [PMID 25640309]; G3BP1 (IntAct/BioGRID) [PMID 28330616]; GLCE (IntAct/BioGRID) [PMID 25640309]; GPI (IntAct/BioGRID) [PMID 28330616]; H2AX (IntAct/BioGRID) [PMID 20101220, 20118229, 20460517]; H2BC21 (BioGRID) [PMID 35271311]; H3-3A (BioGRID) [PMID 23828041]; H3-3B (BioGRID) [PMID 23828041]; H3C1 (BioGRID) [PMID 23828041]; H3C10 (BioGRID) [PMID 23828041]; H3C11 (BioGRID) [PMID 23828041]; H3C12 (BioGRID) [PMID 23828041]; H3C2 (BioGRID) [PMID 23828041]; H3C3 (BioGRID) [PMID 23828041].
PPM1D interacts with H3C4 (BioGRID) [PMID 23828041]; H3C6 (BioGRID) [PMID 23828041]; H3C7 (BioGRID) [PMID 23828041]; H3C8 (BioGRID) [PMID 23828041]; HNF4A (BIND) [PMID 14988562]; ITIH5 (IntAct/BioGRID) [PMID 25640309]; KDM1A (BioGRID) [PMID 25999347]; KPNA2 (IntAct/BioGRID) [PMID 27880917, 28330616]; KPNA3 (IntAct/BioGRID) [PMID 27880917]; KPNA6 (IntAct/BioGRID) [PMID 28330616]; KPNB1 (IntAct/BioGRID) [PMID 27880917, 28330616]; LYPD3 (IntAct/BioGRID) [PMID 25640309]; MAPK11 (BioGRID) [PMID 28027003]; MDM2 (IntAct/BioGRID/HPRD) [PMID 17936559]; MRC2 (IntAct/BioGRID) [PMID 25640309]; NAT2 (IntAct/BioGRID) [PMID 25640309]; NCL (HPRD) [PMID 12185196]; NSD3 (IntAct/BioGRID) [PMID 25640309]; NTPCR (IntAct/BioGRID) [PMID 28330616]; NUP153 (IntAct/BioGRID) [PMID 27880917]; OSGIN1 (IntAct/BioGRID) [PMID 25640309]; PARK7 (IntAct/BioGRID) [PMID 28330616]; PPP4C (IntAct) [PMID 18614045]; PSMC2 (IntAct/BioGRID) [PMID 28330616]; PSMC5 (IntAct/BioGRID) [PMID 28330616].
PPM1D interacts with PSMD2 (IntAct/BioGRID) [PMID 28330616]; PSMD4 (IntAct/BioGRID) [PMID 27880917]; PSMD6 (IntAct/BioGRID) [PMID 28330616]; PTGES3 (IntAct/BioGRID) [PMID 28330616]; RAD21 (BioGRID) [PMID 22145905]; RANBP2 (IntAct/BioGRID) [PMID 27880917]; RHOBTB2 (IntAct/BioGRID) [PMID 25640309]; RPL5 (HPRD) [PMID 7649987]; RUNX2 (IntAct/DIP) [PMID 22065775]; SPAG9 (IntAct/BioGRID) [PMID 27880917]; TMOD3 (IntAct/BioGRID) [PMID 28330616]; TP53 (BioGRID/HPRD) [PMID 17936559, 28027003, 32807901, 33503543]; TPM4 (IntAct/BioGRID) [PMID 28330616]; TUBA1C (IntAct/BioGRID) [PMID 28330616]; TUBB2A (IntAct/BioGRID) [PMID 28330616]; TUBB4A (IntAct/BioGRID) [PMID 28330616]; TUBB6 (IntAct/BioGRID) [PMID 28330616]; UBC (BioGRID) [PMID 23314748]; UNG (BIND) [PMID 15327777]; YWHAB (IntAct/BioGRID) [PMID 28330616].
PPM1D is in a complex with BCAS2 (CORUM) [PMID 11101529]; BZW1 (CORUM) [PMID 11101529]; CDC5L (CORUM) [PMID 11101529]; CWC15 (CORUM) [PMID 11101529]; DYNC1H1 (CORUM) [PMID 11101529]; GCN1 (CORUM) [PMID 11101529]; HSPA8 (CORUM) [PMID 11101529]; ILF2 (CORUM) [PMID 11101529]; PLRG1 (CORUM) [PMID 11101529]; PPP1CA (CORUM) [PMID 11101529]; PRKDC (CORUM) [PMID 11101529]; PRPF19 (CORUM) [PMID 11101529]; RBMX (CORUM) [PMID 11101529]; SCAF8 (CORUM) [PMID 11101529]; SF3B1 (CORUM) [PMID 11101529]; SF3B2 (CORUM) [PMID 11101529]; SF3B4 (CORUM) [PMID 11101529]; SFI1 (CORUM) [PMID 11101529]; SFPQ (CORUM) [PMID 11101529]; SNRPA (CORUM) [PMID 11101529]; SNRPA1 (CORUM) [PMID 11101529]; SNRPD1 (CORUM) [PMID 11101529]; SNRPD2 (CORUM) [PMID 11101529]; SNRPD3 (CORUM) [PMID 11101529]; SRRM1 (CORUM) [PMID 11101529].
PPM1D is in a complex with SRSF1 (CORUM) [PMID 11101529]; SRSF2 (CORUM) [PMID 11101529]; TCF4 (CORUM) [PMID 11101529]; TOP2A (CORUM) [PMID 11101529].